Anaplastic astrocytoma
Homo sapiens, Enrichr library Rare Diseases GeneRIF ARCHS4 Predictions

Set type: genes associated with a disease
Resource: https://www.ncbi.nlm.nih.gov/gene/about-generif

Genes (200):
ABCC1, ABL1, ACIN1, ACTN1, ACTN4, ACTR2, ADAM9, AKT1, AKT1S1, ANAPC2, ANKRD52, ANO6, AP3D1, APH1A, APP, ARHGAP31, ARHGAP35, ARHGEF11, ARHGEF2, ATP13A3, ATXN2L, ATXN7L3, B4GALT5, BAG6, BCL9L,
BLTP2, CALR, CAPN2, CAPNS1, CARM1, CCAR2, CDC42BPB, CENPB, CHMP4B, CHPF2, CIC, CLIC4, CLPTM1, CMTR1, CNOT12, CRTAP, CTDSP2, CTNNA1, CYFIP1, DAG1, DENND5A, DLST, DVL3, ECE1, EIF3B,
EIF4G1, ERF, FAM120A, FAM168B, FKBP10, FLII, FLNA, FUBP3, GALNT2, GANAB, GATAD2A, GCN1, GNA12, GNAI2, GNB1, GNB2, GPR107, GRINA, GTF3C1, HDGF, HDLBP, HIRA, HNRNPL, HNRNPUL1, HNRNPUL2-BSCL2,
HUWE1, IGF2R, INCENP, INPPL1, INTS1, IPO7, IRAK1, ISY1-RAB43, ITGB1, ITGB5, KDM5C, KHSRP, KIRREL1, LAMB2, LAMC1, LAMP1, LASP1, LMNA, LMNB1, LMNB2, LRP1, LRP10, LRRC59, MAPKAP1, MAPKAPK2,
MGAT1, MGAT4B, MINK1, MLEC, MMP14, MOGS, MPRIP, MRC2, MYH9, MYO1C, MYO9B, MYOF, NACC1, NCOR2, NDST1, NELFB, NFE2L1, NIBAN2, NOMO1, NOP9, NOTCH2, NUCB1, P4HB, PACSIN2, PALM2AKAP2,
PHRF1, PICALM, PIEZO1, PKM, PLCB3, PLEKHM2, PLXNB2, PNPLA6, PRKCSH, PRPF8, PRRC2A, PTBP1, PTPA, PTPN11, RAB35, RAB5C, RAD23B, RAPGEF1, RNF145, RRBP1, SART1, SBNO2, SCAF1, SDF4, SEC16A,
SEC61A1, SELENON, SENP3, SEPTIN9, SERPINH1, SH3BP5L, SH3PXD2B, SHC1, SKI, SLC12A4, SLC39A7, SLC4A2, SLC7A1, SMG5, SNX33, SNX9, STRN4, SUPT6H, SURF4, SYDE1, SZRD1, TAOK2, TFE3, TIMP2, TLN1,
TM9SF3, TMEM63B, TNIP1, TPD52L2, TPM4, TRAF7, TRAM2, TRAPPC10, TRIM25, TRIM28, TRIO, TRIP12, TRRAP, TTYH3, U2AF2, UBE2Z, UBE3C, UPF1, VCP, VIM, WDR1, YKT6, ZC3H7B, ZDHHC5, ZFP91
